Organism: Homo sapiens
Source: Enrichr library CCLE Proteomics 2020
Set type: proteins with high abundance in a cell line or tissue by mass spectrometry
Resource: https://portals.broadinstitute.org/ccle

Genes (1060):
RPRD2, ZFC3H1, NEMP1, PSMC3, EHMT1, GAGE2A, ZNF623, SETD1A, PTP4A3, INO80C, DOLK, FBLL1, ORC5, EMG1, FRMD8, NIPA1, ATF6, ZMYM4, GATAD1, INO80B, SRSF4, GLE1, THOC7, MTX2, UBIAD1,
CASP8AP2, CLIP4, PAQR4, RRP15, ZC3H18, CRLF1, ELK1, EED, MTO1, RPF2, EGR1, HSPA9, KANSL2, ANK2, ING3, HBA1, WDR74, ATXN1L, ORC4, REXO1, CHIC2, NAA11, HGF, TAF1B, PSPC1,
SAP30, FSD1, TTF1, PEAK1, PDCD7, MRPS35, BCAS2, MPND, NFU1, ZNF318, CEBPZ, CCNT2, HEATR1, BUD13, ZC3HC1, HMG20A, INTS1, CEP89, AKAP8, SULT1C4, AP1AR, SREK1, ADD2, RASIP1, CCDC88A,
WTAP, CPT1C, BNIP2, SLC39A14, ZC3H6, NR2C1, PPIL4, CDYL2, TGS1, ZNF746, CLCN6, KMT2E, GPRASP2, INVS, BCORL1, RSL1D1, SMPD3, EXTL2, PRDX3, NPAT, ACADSB, PACC1, UCHL5, APOM, HBZ,
EPC2, CSTF1, HOXD8, MCAT, PNISR, RBBP6, MT-ATP8, NHLRC3, ZNF407, RBMX2, ELK4, CSNK2B, DDX23, LRRC75A, SYNGR3, MTHFD2, CEP112, ADAMTSL1, SNRNP70, ENO3, MAGEA8, ZBTB35, THOC5, RNPS1, AUP1,
TAF1C, SAP18, CENPC, NUP85, POLR3K, CPSF1, SP7, PPHLN1, ORC3, NDUFAF3, RGPD5, BORCS5, GALNT8, RBM28, POLR1G, SLX4, SURF6, HCCS, LCOR, SRSF12, RPS4Y1, FAHD2B, HCFC1, TMEM184C, NFIB,
PCNX1, MOXD1, SPEN, MICB, PEMT, TCEAL8, DUS4L, SAMD8, TSPYL2, PLA2G6, P3H3, EXOSC6, NCAM2, CBX8, CMC2, SP2, CD70, DNMT3B, KAT6B, ATXN7L3, PHF3, TNFRSF10B, THOC3, FANCB, NOL12,
MFAP3, CDK11B, MCM3AP, HNRNPH1, NPM3, CDIN1, FYRD1, ACOT13, MUS81, NSMCE3, KXD1, LRWD1, AIDA, DCAF13, RIF1, ENDOG, RNF170, BNIP3L, FCGRT, FAM219B, ZNF711, CEP83, C2CD5, PDE3B, PAPOLG,
HTRA2, KIF18B, STX18, MDN1, AFG1L, CBX1, FKBP5, FIP1L1, MRPS11, ZNF594, PAXBP1, MLLT1, BMS1, NUDT21, COA6, SORCS1, HNRNPC, ZCCHC7, MSRB3, ZNF513, SMARCD3, ZBTB41, RBM5, RGN, PARN,
HNRNPU, TUBD1, APOC1, GPATCH3, MDC1, PPP1R12A, NXT1, NHP2, BRD8, RRP7A, HAX1, TIAL1, FBXL4, SCARF2, EXOSC8, SATB2, MTFR1L, NOP16, WDR46, PRKDC, EIF4E3, LCA5, SNRNP40, IL1R1, CEP170,
ALKBH2, ATP5F1E, ZC3H13, PINX1, SUPT3H, SSU72, BTBD8, PPP1R15B, ELOF1, LETM1, SLC35A1, ZNF691, WDR76, HNRNPA1, LAS1L, SLC25A15, ATAD3A, SLC25A6, DNAJA2, ACAP3, HBP1, C5orf24, RAMAC, POGZ, NCBP2,
MIX23, PHF21A, SPRED2, NOP58, FH, CMTM5, SMARCA1, DDX52, SNCA, CTC1, NUP62, BCL11A, HDGFL3, PRSS12, TRUB1, PDHB, TUBA3C, ZNF518A, SYP, VDAC3, REX1BD, TIMCC, REV3L, HOXB9, ARID3B,
UBE2G2, BTN2A1, RBM14, SAP130, AKAP17A, ERI1, NSMCE2, FAN1, NOC2L, DLD, HBD, THOC1, PROCR, PDCD2, SRSF3, HOXB6, RSAD1, UTP20, ZNF346, SAMD1, GANC, CNTN1, PRPF31, TAF10, WDR18,
CRACR2A, IKZF5, CT45A1, NCBP3, RTN4IP1, CCNQ, RNPC3, GNL3, ESCO2, SRSF8, NKTR, CXXC1, ATP5PB, GUCD1, NFYA, IMP3, MARCHF7, TTK, MPHOSPH10, CBLL1, THOC2, CCDC60, ZEB1, PDCD11, SF1,
LRRCC1, PBK, RBMXL2, PWP1, TMPO, PSMB6, SNRNP27, ING1, ITSN1, CEP135, RBM26, EPC1, EZH1, ATP5ME, TAF6, XPNPEP3, PMPCA, TMEM165, CDCA2, SCO1, RBM12B, DPY19L4, ADIPOR1, PUSL1, BOD1L1,
DONSON, PGAM5, RAB11FIP2, ZBTB10, PPIG, BLOC1S1, DDX39A, ANAPC16, RCL1, MAD2L2, ZNF692, SF3A3, PAF1, ERLIN1, PLEKHG4, RET, CCAR1, SRSF11, SEC61A2, RSBN1, CDK9, DUSP16, NUDT11, POLDIP3, SLU7,
GTF3C2, DDX56, PTRH2, DDX39B, CDC40, BRD3, ALDH1A1, PRR14L, PRPH, ZNF335, GAGE3, CAAP1, NBN, HNRNPH3, ZCCHC10, NUP214, LAT, PWP2, ZBTB5, FBL, CBR4, ADNP, EZH2, INPP5E, SYNCRIP,
HOXC10, ARL8A, PER1, ETV1, RNASEH1, PARP16, ADAM17, YBEY, HOXD9, SF3A2, FUS, FAM9C, AFF4, SLC2A13, KATNAL1, THRAP3, MTIF2, SUGCT, METRNL, RRS1, DIDO1, PDF, SOX2, ZC3H8, SMPD4,
ICAM5, MKRN3, KPNA5, SON, KLHL5, PSMC1, POLR2K, TBKBP1, GPRASP1, JADE3, BRMS1L, ZNF516, TMEM126A, LUC7L3, ARHGAP11A, PDZK1IP1, OLFM1, DNM3, SFPQ, TMEM94, CCN2, SFT2D3, BRI3BP, RBFOX2, NUP153,
TPR, HSD17B1, DCLK1, DLX6, TSLIG3B, PRPF40A, NUP98, ATF4, INTS3, FAM171A2, C1D, RBM39, DFFA, PPAT, CHCHD3, KCTD20, ZFX, PNN, PPRC1, RNF26, MAK16, DDX43, CSTF3, DHX37, ZRSR2,
UQCC4, RPP14, SAFB, HMGN4, PRELID3B, SCG2, PPP1R9A, FBXO6, MGA, DDX19A, ABO, CPSF6, RBM3, FANCE, RING1, SMC6, HCFC2, CBY1, ELOA, RBM7, SRSF7, RAD18, F5, NCOA5, MIER3,
ZNF280C, ATXN7L1, TUBE1, GPAT4, GPAM, NABP2, POLDIP2, LDLRAD3, ORC1, MSRA, DDX4, LSM10, UCHL1, CT45A5, SEH1L, RBM27, NOLC1, ZDHHC23, AKAP10, NONO, CLYBL, CEP68, RRP1B, DHODH, RARG,
FDXR, SLC52A2, PRR3, ALKBH5, MYEF2, PTGES2, ASH2L, PSMC6, NOC3L, PARD6A, SLC35E2B, COIL, ZNF507, APC2, HSPA8, RUFY3, MAGI3, ZNF319, DEPDC7, PHC3, HSD17B10, TRAK2, DDX31, RBMXL3, EFR3B,
NOP56, CERS1, ZNF395, GAS2L1, UTP18, NRCAM, LAMB4, MRRF, SRSF9, CYB5B, SNRPB, TCF20, BAG4, NUP42, CLPX, DNAJC19, STOML2, C9orf72, CTCF, CDC27, SETD5, ARMCX4, UQCR10, DES, NOL9,
CFAP418, LIN28B, SUPT20H, LBR, PMPCB, FTSJ3, WDR5B, CHERP, APLP1, HOXB13, ABI2, IMP4, SPOUT1, EXTL3, ATP5F1B, DNAH6, PAX6, NUP88, ATF3, SRRM2, ETFBKMT, ZNF354A, EME1, ATAD3B, POLR1C,
UTP6, ACAT1, WDR36, GTPBP3, CACNA2D1, ZDHHC8, PRDM15, GIMAP1, POLR1H, TEX10, PCGF2, SF3A1, HNRNPA3, ROBO1, NUFIP1, E4F1, PLEKHG1, HNRNPM, DUSP11, CNNM3, DGCR8, PNPLA8, CYC1, HSD17B8, DOT1L,
ZDBF2, INTS6L, TAF1A, RRP9, ADCY7, TRMU, NOP10, NHSL1, HLA-G, DCLRE1B, COX11, COX19, MRE11, SLC25A3, INTS13, EWSR1, MAN2A2, NOVA2, CTSV, UBN1, ZNF268, PDC, SARDH, NIPSNAP1, TRPC1,
VTN, NDUFA5, CYB561A3, FSBP, RBM10, ALPK2, GLRX2, MFSD8, REST, NME3, UTP4, NOL8, ZMAT2, DFFB, KIAA1549, C1orf174, FOS, MMADHC, NUP37, SRRM1, ATP5PD, PSIP1, POLR3F, ADIPOR2, RBMXL1,
NKAP, UTP11, TCAIM, IL27RA, RBM6, KNOP1, TARDBP, VIRMA, KDM4D, ZNF644, TSPYL5, B4GALNT1, NUP43, PDHX, MAGEA4, TAF8, SGO2, SENP5, CSTF2, PCOLCE2, HNRNPK, SFXN1, QSOX2, BOP1, CHAMP1,
NUP35, CMTM3, DDX17, HNRNPL, PTBP1, ZNF189, ZNF280D, HOXB8, TMOD2, MATR3, NDUFB10, POLR1F, TIMM13, PDHA1, LENG8, ADCY6, DNAJC11, SRSF2, PPP4R3B, CROCC, KIF5C, BNIP3, FXN, ZNF581, MTX3,
PHF5A, NRM, MYCL, LRP4, RANBP10, ZBTB8A, AHCYL1, MAZ, NEFH, RDH10, NUDT7, LIN7A, EPOP, DBN1, ARHGAP4, SERPINA5, ENOX1, PIP5K1A, INTS2, KHDRBS1, FAM234A, RNF135, CRACD, DDX41, INTS5,
ZNF292, GJA1, EP400, CYP4V2, ZNF512, DDX5, TMEM68, RANBP2, EHMT2, PUM3, ACTG1, UTP3, PES1, DEMA1, RBMX, HGSNAT, KMT5A, RCC1L, SNX3, POP7, PPAN, DAZAP1, RNF2, RUNX3, MRPS31,
NEIL2, FOXP1, TAF5, RRP1, RCCD1, ZNF598, ASPHD2, ZNF638, WDR5, EPHB6, TBL3, TOMM40L, SAGE1, CPSF2, PGGHG, AGPAT4, USF2, BCLAF1, PHF8, SENP1, INIP, ECI1, HNRNPA0, EXOSC1, MAGEA9,
MARVELD1, FSAF1, IGF2BP1, MEAF6, SF3B2, TUBB4A, STX2, C1orf35, DDX18, CCDC18, RRP12, U2AF2, UQCRH, SLC26A11, UQCRC2, MAD1L1, DBF4, WDR75, AAGAB, ZNF174, SNX11, PNO1, SNRPC, HECW1, SLC16A1,
IGF2R, ZNF771, CEND1, TAF9, ZFP37, PALB2, RAB39B, RMDN3, HNRNPAB, PPP1R9B, PLPP6, N4BP2L2, PLA2G2D, SAFB2, NUCLEOLIN, XRCC1, BAZ1B, UQCC6, ZCCHC8, MTDH, VWDE, SFXN4, CMTM4, SMC5, CBARP,
GALNS, NPM1, SNU13, THEM4, NIFK, INTS12, BANP, SLF2, ATAD3C, RAD52, TP53BP1, HNRNPDL, DOCK3, ZNF597, LYRM2, ING5, ZNF608, ERLIN2, METAP1D, KANSL1, FUBP3, PHB1, BOLA3, EXOSC5, LIPT2,
LSAMP, RBM15, TMEM11, PHF13, WDR33, PELP1, PRPF4, RFX5, DHX9, RSRC1, MFAP1, NOM1, LUC7L, CACNA1A, SLIRP, PCYOX1L, CEP164, PGAP2, REXO4, TFAM, RBM25, S100PBP, ORC2, TCERG1, SUV39H1,
SNRPF, UQCRC1, DHX38, CBX4, AKAP4, GPANK1, TRA2B, NOL10, LYAR, ACOT7, PRDM2, SLTM, KATNB1, SRSF5, NAIF1, MID2, VDAC2, IRAK2, NOP14, ARID4B, DBX1, PWWP2A, NAP1L5, SRSF1, ESPL1,
HABP2, CENATAC, HDGFL2, MRNIP, CFAP45, TCOF1, SRD5A3, QKI, MAGI2, CBX2, CDK11A, MAGEA10, ZCCHC9, ZNF653, CCSER1, TXN2, FBXO5, RAB24, MIEF2, NSMCE4A, PHF14, SOX1, MAD2L1BP, GREB1, POC1B,
THOC6, SMCR8, UTP14A, NUP160, SCAF11, POLR2L, DNLZ, TFIP11, POLR2C, PHC1, TIA1, SMAGP, SLC38A2, MPHOSPH8, SRSF6, CKAP2L, SENP6, ACOT1, PLXNA3, SMARCC1, WDR55, PLCXD3, PDCL3, DUSP19, MYSM1,
SLC4A2, INTS10, HSPD1, F2, TAF3, SRRT, FAM133B, CTSK, RPS19BP1, DDX21, FLYWCH1, SP3, JMJD1C, FNBP4, DLX1, RPF1, EXOSC4, LATS2, HNRNPH2, UQCRB, RTN4RL2, HEXIM2, WDR12, PHIP, MDH2,
CCNT1, DNTTIP2, NOL6, MRC2, INTS6, ZC3H11A, SCAF1, MGRN1, NSD3, CPSF3, CPSF4, TEAD4, INTS4, ZSCAN25, SCML2, RNGTT, RBM34, RBM20, RSBN1L, BRPF1, CNTROB, TMEM237, TMEM175, ZNF544, ZDHHC18,
ATP5MK, ACO2, BEND3, ENPP1, NKAPD1, E2F5, DLAT, CCDC69, COL5A2, TAF11

Set: SBC5 LUNG TenPx13
